TG(18:2(9Z,12Z)/14:1(9Z)/20:3n6)
Homo sapiens, Harmonizome dataset HMDB Metabolites of Enzymes

Link: http://www.hmdb.ca/metabolites/HMDB52504
Set type: metabolite
Association: protein-metabolite associations by manual literature curation
Measurement: association by literature curation

Genes (34):
APOA1, APOA4, APOA5, APOB, APOC3, APOE, CD36, CEL, CES1, CETP, CPT1A, CPT1B, CPT2, DGAT1, DGAT2, LIPA, LIPC, LIPE, LIPF, LIPG, LPL, MGLL, MOGAT1, MOGAT2, MOGAT3,
MTTP, P4HB, PLB1, PNLIP, PNLIPRP1, PNLIPRP2, PNPLA3, PNPLA4, SLC27A1
